GO term: beta-N-acetylhexosaminidase activity
Species: Gallus gallus
Database: Gene Ontology annotations
Description: Catalysis of the hydrolysis of terminal non-reducing N-acetyl-D-hexosamine residues in N-acetyl-beta-D-hexosaminides.
Identifier: GO:0004563
Parent terms: is a hexosaminidase activity
Child terms with annotated genes: beta-N-acetylglucosaminidase activity (2)
Aspect: molecular function
Evidence codes: IBA biological aspect of ancestor; IEA electronic annotation

Genes annotated directly (5):
- GM2A (GM2 ganglioside activator): enables, IEA
- HEXA (hexosaminidase subunit alpha): enables, IEA; IBA
- HEXDCL (hexosaminidase (glycosyl hydrolase family 20, catalytic domain) containing-like): enables, IEA
- HEXB (hexosaminidase subunit beta): enables, IEA; IBA
- HEXDC (hexosaminidase D): enables, IEA

Further genes annotated to more specific terms (2):
- ENGASE (endo-beta-N-acetylglucosaminidase)
- LYZ (lysozyme)
